Disease: hypomyelinating leukodystrophy 13
Species: Danio rerio
Database: Alliance of Genome Resources disease annotations
Description: A hypomyelinating leukodystrophy characterized by autosomal recessive inheritance of infantile onset of delayed psychomotor development, axial hypotonia, and spasticity associated with delayed myelination and periventricular white matter abnormalities that has material basis in homozygous mutation in the C11ORF73 gene on chromosome 11q14.
Identifier: DOID:0060795
Synonyms: HIKESHI-RELATED CONDITION; HLD13
Parent terms: is a autosomal recessive disease; is a hypomyelinating leukodystrophy
Evidence codes: IEA electronic annotation

Associated genes (1):
- hikeshi (heat shock protein nuclear import factor hikeshi): implicated via orthology, IEA based on HIKESHI (Hsa)
